congenital disorder of glycosylation Ij
Homo sapiens, Alliance of Genome Resources disease annotations

A congenital disorder of glycosylation I that is characterized by hypotonia, intractable seizures, developmental delay, microcephaly and severe fetal hypokinesia and has material basis in homozygous or compound heterozygous mutation in the DPAGT1 gene, which encodes UDP-GlcNAc:dolichyl-phosphate N-acetylglucosamine phosphotransferase, on chromosome 11q23.

Identifier: DOID:0080562
Synonyms: CDG1J; CDG Ij; CDGIj; congenital disorder of glycosylation 1j; congenital disorder of glycosylation type 1J; congenital disorder of glycosylation, type IJ
Parent terms: is a congenital disorder of glycosylation type I; is a autosomal recessive disease
Evidence codes: IAGP association of genotype and phenotype; IEA electronic annotation

Associated genes (1):
- DPAGT1 (dolichyl-phosphate N-acetylglucosaminephosphotransferase 1): implicated, IAGP | implicated via orthology, IEA based on Alg7 (Dme)
